ZDHHC24
Homo sapiens, miEAA, miRTarBase mature

microRNAs (70):
hsa-miR-4523, hsa-miR-4793-3p, hsa-miR-6513-5p, hsa-miR-5571-5p, hsa-miR-92a-3p, hsa-miR-6883-5p, hsa-miR-25-3p, hsa-miR-6134, hsa-miR-589-3p, hsa-miR-455-3p, hsa-miR-199b-3p, hsa-miR-766-3p, hsa-miR-6736-3p, hsa-miR-6840-3p, hsa-miR-3689d, hsa-miR-665, hsa-miR-582-5p, hsa-miR-367-3p, hsa-miR-221-5p, hsa-miR-6499-3p, hsa-miR-6851-5p, hsa-miR-383-3p, hsa-miR-199a-3p, hsa-miR-122-3p, hsa-miR-5694,
hsa-miR-30c-2-3p, hsa-miR-4789-3p, hsa-miR-32-5p, hsa-miR-4252, hsa-miR-3128, hsa-miR-4728-5p, hsa-miR-1247-3p, hsa-miR-936, hsa-miR-6880-5p, hsa-miR-519e-5p, hsa-miR-655-5p, hsa-miR-7112-5p, hsa-miR-6516-5p, hsa-miR-6788-5p, hsa-miR-7703, hsa-miR-377-5p, hsa-miR-25-5p, hsa-miR-6720-5p, hsa-miR-8073, hsa-miR-6785-5p, hsa-miR-515-5p, hsa-miR-4325, hsa-miR-196a-3p, hsa-miR-587, hsa-miR-92b-3p,
hsa-miR-3129-5p, hsa-miR-6799-5p, hsa-miR-363-3p, hsa-miR-222-5p, hsa-miR-7847-3p, hsa-miR-6512-3p, hsa-miR-149-3p, hsa-miR-101-3p, hsa-miR-30c-1-3p, hsa-miR-383-5p, hsa-miR-508-5p, hsa-miR-4695-5p, hsa-miR-887-5p, hsa-miR-6086, hsa-miR-1227-3p, hsa-miR-205-3p, hsa-miR-4537, hsa-miR-136-5p, hsa-miR-658, hsa-miR-7106-5p
